Organism: Escherichia coli K-12
Source: Gene Ontology annotations
Aspect: molecular function
Evidence codes: IDA direct assay

Genes annotated directly (1):
- wcaC (colanic acid biosynthesis galactosyltransferase WcaC): enables, IDA PMID:30821147

Further genes annotated to more specific terms (4):
- waaB (UDP-D-galactose:(glucosyl)lipopolysaccharide-1,6-D-galactosyltransferase)
- waaJ (UDP-glucose:(glucosyl)LPS alpha-1,2-glucosyltransferase)
- waaO (UDP-D-glucose:(glucosyl)LPS alpha-1,3-glucosyltransferase)
- wbbI (beta-1,6-galactofuranosyltransferase WbbI)

GO term: UDP-galactosyltransferase activity
Catalysis of the transfer of a galactose group from UDP-galactose to an acceptor molecule.
Identifier: GO:0035250
Parent terms: is a UDP-glycosyltransferase activity; is a galactosyltransferase activity
Child terms with annotated genes: lipopolysaccharide 3-alpha-galactosyltransferase activity (2); lipopolysaccharide-1,6-galactosyltransferase activity (2)
